Cell type: Macrophage, Olfactory neuroepithelium
Species: Homo sapiens
Database: CellMarker 2.0
Cell Ontology: CL:0000235
Papers: Single cell analysis of olfactory neurogenesis and differentiation in adult humans. Nature neuroscience 2020 (PMID 32066986)
Tissue: Olfactory neuroepithelium
Condition: normal

Marker genes (3):
- C1QA (complement C1q A chain): experiment (PMID 32066986)
- C1QB (complement C1q B chain): experiment (PMID 32066986)
- C1QC (complement C1q C chain): experiment (PMID 32066986)
